Herpestes ichneumon: curated Gene Ontology annotations
Source: UniProt-GOA
Evidence codes: ISS sequence or structural similarity

mitochondrial inner membrane (cellular component, GO:0005743)
- MT-CYB (Cytochrome b): located in, ISS

plasma membrane (cellular component, GO:0005886)
- CHRNA1 (Acetylcholine receptor subunit alpha): located in, ISS

postsynaptic membrane (cellular component, GO:0045211)
- CHRNA1: located in, ISS
